Organism: Homo sapiens
Source: Enrichr library PFOCR Pathways 2023
Set type: genes read from a pathway figure of a published paper
Resource: https://pfocr.wikipathways.org/

Genes (9):
- BAD (BCL2 associated agonist of cell death)
- BRAF (B-Raf proto-oncogene, serine/threonine kinase)
- BRK1 (BRICK1 subunit of SCAR/WAVE actin nucleating complex)
- CRK (CRK proto-oncogene, adaptor protein)
- FYN (FYN proto-oncogene, Src family tyrosine kinase)
- MOS (MOS proto-oncogene, serine/threonine kinase)
- SRC (SRC proto-oncogene, non-receptor tyrosine kinase)
- SRF (serum response factor)
- STAT1 (signal transducer and activator of transcription 1)

Gene set: PMC6675305 F4
Study: PMC6675305
